# GO0060068 vagina development

Organism: Mus musculus
Source: miEAA, miRWalk GO mature

microRNAs (6):
mmu-miR-125b-5p, mmu-miR-149-5p, mmu-miR-29b-3p, mmu-miR-30e-5p, mmu-miR-34b-5p, mmu-miR-503-5p
